# mercury ion binding

Organism: Sus scrofa
Source: Gene Ontology annotations
Aspect: molecular function
Evidence codes: IEA electronic annotation

Binding to a mercury ion (Hg2+).

Genes annotated directly (2):
- PLSCR1 (phospholipid scramblase 1): enables, IEA
- PLSCR3 (phospholipid scramblase 3): enables, IEA

Identifier: GO:0045340
Synonyms: Hg ion binding; mercury binding
Parent terms: is a transition metal ion binding
